# hsa circ 0000523

Organism: Homo sapiens
Source: miEAA, NPInter mature

microRNAs (1):
- hsa-miR-31-5p
